SMYD3 (SET and MYND domain containing 3)
Homo sapiens, ChEA3 tissue library, brain

Content: genes co-expressed with the factor in samples of this tissue

Co-expressed genes (300):
RBBP4, ZNF286A, PSMB5, PTBP2, THRAP3, CHP1, EIF4E, PRELID3B, H1-1, DCLRE1C, RAD52, RP11-572P18.1, ILF2, ANKRD10, RBBP4P1, LSM12, GSTP1, TPI1, CSNK1A1, LDHB, DUOX2, CTA-313A17.3, KIAA0825, XRRA1, TAS2R4,
TLK1, MIER1, BAG4, SAR1A, TGFBR1, ZNF250, UQCRC1, SEC22B, DEFB112, SBNO1, HMGCL, BARD1, PPP6R3, PIAS1, CNOT9, MAPK1IP1L, PSMB6, BIRC5, RP11-500M8.7, PAN3, RO60, SHC4, LIX1, RP11-234B24.6, NBPF26,
TOB1, SLC39A9, RPS4Y1, DPYSL2, RRM1, NDC80, MRPS18CP6, ERVMER34-1, CTD-2554C21.2, UBE2G1, LCLAT1, ENO1, DCP2, TMEM209, ZFHX4, TMEM33, TXLNA, RPSA2, EEF1A1P6, TRA2A, L3MBTL3, FANCL, TRIM26, MYOM3, SHISA2,
AKR1B15, ARF6, NIBAN3, DDX3Y, SKIDA1, TOR1AIP2, SF3B1, TK1, C9orf72, TSPAN6, THOC2, TMEM41B, SRPRB, THUMPD1, DCUN1D4, AASS, GLYATL1P2, RP1-49C23.1, SLC22A25, COL6A6, TIFA, CLCN3P1, HTRA4, MDS2, C1orf56,
TMEM154, KIF22, GLYATL1, GAPDH, LYL1, TOM1L1, ANAPC15, CHD1L, SIKE1, PHIP, IYD, RP11-648O15.1, ANKLE1, SPATA1, NUP155, NUTF2, PAICS, IQCF3, ARID2, MRPL27, TMEM106C, ERAL1, CENPK, CTD-2267D19.7, MCM3,
CTC-359D24.3, CASP2, CNBP, RP11-638I8.1, RP11-157L3.11, CBX5, RP11-74M13.4, ORC3, NDE1P2, PRDX2, AIMP1P1, PSMA6, RDH16, EFCAB6, RP11-656G20.1, BNIP3P40, SLX4IP, H2AZ1, FAM76A, ADH4, MTPAP, PSMB1, SET, KRT18P25, CTD-2301A4.3,
AEBP2, FDPS, PAFAH1B2, ZNF22, SUGT1, GRPEL2, TBL1XR1, ITGB3BP, NR2C1, EFCAB3, HMGN2, SNX2, MTF2, RP11-33B1.1, VTI1BP4, KPNA2, DYNAP, PMS2P1, EIF2S1, INSR, NHLRC3, ERO1A, HBP1, PSMD11, FCRL3,
ALPK1, FDFT1, GLG1, CCL28, RP11-44F14.1, ANP32E, RP11-570J4.2, CCNB2, ZNF121, CRYZ, PIH1D1, EYA3, WTAP, SPDYE16, SGPL1, PATE4, PRRG4, NUP107, SRSF10, AL049794.1, TMEM216, OCLN, SAR1B, ZNF624, HSPE1-MOB4,
PRKY, RP11-554D14.2, MRPL42, MIDEAS, LRP12, B3GALT1, TUBA1A, METAP1, NUP43, FBXO24, FTHL17, TECRL, RPL23AP44, OLA1P3, CSRP2, RAD54B, PTGR1, AC013439.4, RP5-947P14.2, HNRNPH1, RFC5, APELA, ZNF207, SULT1C5P, CAPZA2,
SRP9, ZNF518B, PRTFDC1, PGM3, TMEM236, ZNF571, PSMA2, PRIM1, DUXAP7, MFAP2, DPAGT1, RFX2, RP11-301M17.2, ANKRD20A19P, COLEC11, NR6A1, ZNF417, CPN1, EFNA5, TMEM179B, EEF1AKMT3, SSBP2, TUBB, ACAT2, MARK2P17,
UBE3D, ATP5MC2, ADCY10P1, RP13-198D9.4, EPHA4, METTL3, ZNF410, SLC30A2, EXOSC8, GBP6, PSMA4, CYB5R5, MMS22L, AC004824.1, AC004824.2, MRPL50, SUPT16H, RBM4B, CFAP69, ZWILCH, ATXN3L, IARS2P1, SRSF6, RP11-113D6.10, NAT8B,
HMGB2, ARL17B, HSP90AB1, RP11-397G17.1, GNAI2P2, CREB5, GUSBP3, DLD, ZNF969P, ZGRF1, ZRSR2P1, GDI2, OGFOD1, GPN1, EIF4EP2, GTF2F2P1, THYN1, CAPZA1, ALG6, PMS2, RAET1K, WDHD1, BNIP3P10, LDAF1, RP11-153M7.3
